amyloid fibril formation
Homo sapiens, miEAA, miRPathDB GO Biological process mature

microRNAs (11):
- hsa-let-7f-2-3p
- hsa-miR-1185-1-3p
- hsa-miR-1185-2-3p
- hsa-miR-199a-5p
- hsa-miR-300
- hsa-miR-3617-5p
- hsa-miR-410-3p
- hsa-miR-424-5p
- hsa-miR-497-5p
- hsa-miR-641
- hsa-miR-935
